# cellular response to ecdysone (GO:0071390)

Organism: Drosophila melanogaster
Source: FlyEnrichr library GO Biological Process 2018
Set type: genes annotated to a Gene Ontology biological process

Genes (19):
G9a, DENR, pzg, EcR, Lpt, Iswi, MED27, Nurf-38, Sec13, TP53INP, Utx, Sgs3, Nup98-96, br, Blimp-1, csul, usp, E(bx), Set2
